ZNF182 human tf ARCHS4 coexpression
Homo sapiens, Enrichr library ARCHS4 TFs Coexp

Set type: genes whose expression correlates most with the named gene across public RNA-seq samples
Resource: http://amp.pharm.mssm.edu/archs4

Genes (299):
WNT16, RP1-308E4.1, GNGT2, CH507-9B2.1, ASH1L, KLK8, ERC2, RP11-475I24.1, DDX28, ZNF652, DOCK10, NBPF6, ZNF296, OR9Q1, RP11-1084A12.1, RPSAP41, MC4R, FAM86MP, LHX4, SHOC2, BNIP3P11, CD72, GNPDA1, ARHGAP30, AC104057.1,
ATF4P2, TLR8, HMGB1P21, DOCK8, STK4, CLEC10A, RP11-478C6.2, LMBRD1, SPOPL, ERV3-1, NIPBL, TBC1D12, PCDHB18P, ZKSCAN8P1, FANCG, SNRPGP18, PHYKPL, FMNL1, PIBF1, RP13-128O4.3, AVEN, RPL19P1, KBTBD8, MORC3, RP11-493G17.4,
SIRAL2, AC007790.4, CYTH1, GPR152, MAP3K1, HCLS1, ZNF410, PRKAG1, RPS3AP3, ATXN7L3B, PPY, ARHGAP27, SCML1, MAU2, ZNF443, RP11-777B9.4, NRBF2, ATF2, CBFB, PBX3, ATF4P1, GPHRA, TRGV10, RAD18, C5orf34,
NEUROD1, CBX3P2, STX16-NPEPL1, FPR2, AC005077.8, CD200, RP1-149A16.16, PRR14L, PDX1, VWDE, FCHSD2, TSEN54, RP11-95J11.1, RP13-33H18.1, LYN, UVSSA, OFD1, ACOT8, ANKRD20A2P, ZNF607, ZNF887P, PHF21A, ZNF699, TUFMP1, ZFC3H1,
CTC-470C15.1, OR2A20P, SLC25A5P1, PIGN, KDM3B, CTD-2517O10.5, RP11-482L11.1, NLRP1, RP11-265B8.5, RP11-157K17.5, BRD7P5, LY9, TBX19, USP15, EEF1DP7, RNF149, BEGAIN, LRRC53, CASR, NCF2, SMAP2, MAST3, CSF2RB, ZNF398, NCKAP1L,
RP11-111H13.1, WIPF1, ANKRD35, IGHV5-78, GAD2, SERBP1P3, ZFP28, CD19, PPY2P, CDRT15P14, ARFGAP2, AC132008.1, ELL2P1, SAP18P2, ANXA7, RP3-354N19.3, ANTXRLP1, ZNF841, RP11-359M6.2, TLR10, ZNF658B, ARFGEF1, CTC-428G20.1, TPT1P3, GPR132,
TNFRSF11A, SGO2, ZPBP, PPP1R15B, SMCHD1, JAZF1, RP11-587D21.1, CD79A, RP11-831F12.3, CWC22, KRCC1, BRCA1, CNTNAP5, FYRD1, RP11-26J3.4, ALOX5, ZNF605, RPSAP14, PWP1, R3HDML, RP11-757G14.3, GVINP1, GAREM2, XPO6P1, KDM1B,
CCR8, NBPF10, TDRD10, RP5-1132H15.2, GRK6, TBC1D10A, RP11-635N19.2, LARP1B, RPL15P21, RCSD1, TMED6, BTG1, CSNK1G1, TSSK4, RABEP1, TNFRSF13C, PRDM2, PTPRC, OGT, HMGB1P44, GNL3L, RP11-80I15.1, EPCIP, NEK1, DCP1A,
FCRL1, IGFL1P1, MNDA, ARMCX5, ZNF33A, BTN3A1, RIPOR2, MS4A1, TXNL1, MYO3A, NFATC2IP, RESF1, RPA2, NCF1C, CEP135, SLC38A11, ATM, TAFA4, RP11-309L24.4, DALRD3, INS, GLT1D1, CCDC88C, GUCD1, ZNF724,
GMIP, RCAN3, TPD52, RP11-213G2.1, FBXO11, CPPED1, SIGLEC10, ANKIB1, SCGB2A1, SP140, TXNIP, RP11-8L18.2, ZNF697, ZNF83, NUAK2, ABCC8, FKBP15, TMEM17, ZKSCAN4, MAPK14, AP000654.5, PGGHG, AKNA, RP11-534L6.3, RP11-294C11.2,
ZNF799, RP11-154P18.2, BCL2L11, GPR32, BNIP3P24, SORL1, PPIAP7, PHKG2, IKZF1, CYLD, NPHP4, CNTRL, CEP120, PDCD5P2, RP11-318A15.7, PHF3, PRR5-ARHGAP8, DEF6, FXYD2, RP11-96J15.2, SCGN, RP5-967N21.7, FAM229B, ZNF135, RGS2,
PLPBP, TACR3, RP11-109N23.6, PDE4B, RAP1GAP2, RP11-478B9.2, SSH2, BAZ2B, CDH9, OFD1P7Y, ZNF354A, QPCT, AC069063.2, ASB12, DDX52, TNIP2, CDC42SE1, RINL, MTCO3P11, ATRX, SRRD, RP11-488L18.4, AC003989.4, PIGK
